GO term: response to nutrient levels
Species: Mus musculus
Database: Gene Ontology annotations
Description: Any process that results in a change in state or activity of a cell or an organism (in terms of movement, secretion, enzyme production, gene expression, etc.) as a result of a stimulus reflecting the presence, absence, or concentration of nutrients.
Identifier: GO:0031667
Parent terms: is a response to stimulus
Child terms with annotated genes: response to dietary excess (48); response to nutrient (161); carbohydrate utilization (3); nitrogen utilization (2); cellular response to nutrient levels (284); response to food (40); regulation of appetite (35); response to starvation (251); response to caloric restriction (14); response to oxygen-glucose deprivation (11)
Aspect: biological process
Further genes annotated only to more specific terms: 505
Evidence codes: IBA biological aspect of ancestor; IDA direct assay; IEA electronic annotation; IMP mutant phenotype; ISO sequence orthology; ISS sequence or structural similarity

Genes annotated directly (14):
- Sctr (secretin receptor): involved in, IDA PMID:30449620
- Arv1 (ARV1 homolog, fatty acid homeostasis modulator): acts upstream of or within, IMP PMID:29491146
- Meak7 (MTOR associated protein, eak-7 homolog): involved in, ISS; IEA; ISO
- Acacb (acetyl-Coenzyme A carboxylase beta): involved in, IMP PMID:12920182; IMP PMID:15677334; IEA
- Sct (secretin): involved in, IDA PMID:30449620
- Gm11967 (predicted gene 11967): acts upstream of or within, IDA PMID:35663017
- Mtor (mechanistic target of rapamycin kinase): involved in, IEA; ISO
- Szt2 (SZT2 subunit of KICSTOR complex): involved in, IMP PMID:28199315; IBA
- Ucp1 (uncoupling protein 1 (mitochondrial, proton carrier)): involved in, IMP PMID:19187776
- Rps6kb1 (ribosomal protein S6 kinase B1): involved in, IEA; ISO
- Nppb (natriuretic peptide type B): involved in, IDA PMID:33245046
- Gstp1 (glutathione S-transferase, pi 1): involved in, ISS
- Atf4 (activating transcription factor 4): involved in, IEA; ISO
- Gm15551 (predicted gene 15551): acts upstream of or within, IDA PMID:35645339

Genes annotated directly: involved in, IEA (45):
- Abca1 (ATP-binding cassette, sub-family A member 1)
- Abcg5 (ATP binding cassette subfamily G member 5)
- Acadm (acyl-Coenzyme A dehydrogenase, medium chain)
- Adipor2 (adiponectin receptor 2)
- Alad (aminolevulinate, delta-, dehydratase)
- Alas1 (aminolevulinic acid synthase 1)
- Ambra1 (autophagy/beclin 1 regulator 1)
- Asl (argininosuccinate lyase)
- Atg7 (autophagy related 7)
- Becn1 (beclin 1, autophagy related)
- Cbs (cystathionine beta-synthase)
- Chsy1 (chondroitin sulfate synthase 1)
- Col1a1 (collagen, type I, alpha 1)
- Cpt1a (carnitine palmitoyltransferase 1a, liver)
- Cst3 (cystatin C)
- Cyba (cytochrome b-245, alpha polypeptide)
- Dnmt3a (DNA methyltransferase 3A)
- Fasn (fatty acid synthase)
- Fbp1 (fructose bisphosphatase 1)
- Foxo3 (forkhead box O3)
- Foxo4 (forkhead box O4)
- G6pc1 (glucose-6-phosphatase catalytic subunit 1)
- H6pd (hexose-6-phosphate dehydrogenase (glucose 1-dehydrogenase))
- Lcn2 (lipocalin 2)
- Lep (leptin)
- Map1b (microtubule-associated protein 1B)
- Mbd2 (methyl-CpG binding domain protein 2)
- Mbd3 (methyl-CpG binding domain protein 3)
- Mettl14 (methyltransferase 14, N6-adenosine-methyltransferase subunit)
- Otc (ornithine transcarbamylase)
- Pck1 (phosphoenolpyruvate carboxykinase 1, cytosolic)
- Pdx1 (pancreatic and duodenal homeobox 1)
- Plec (plectin)
- Pparg (peroxisome proliferator activated receptor gamma)
- Prox1 (prospero homeobox 1)
- Psph (phosphoserine phosphatase)
- Pth (parathyroid hormone)
- Ptpn1 (protein tyrosine phosphatase, non-receptor type 1)
- Rarres2 (retinoic acid receptor responder (tazarotene induced) 2)
- Reg1 (regenerating islet-derived 1)
- Sirt5 (sirtuin 5)
- Sirt6 (sirtuin 6)
- Srd5a2 (steroid 5 alpha-reductase 2)
- Star (steroidogenic acute regulatory protein)
- Wnt11 (WNT family member 11)

Genes annotated directly: involved in, IBA (28):
- Prl7c1 (prolactin family 7, subfamily c, member 1)
- Prl3b1 (prolactin family 3, subfamily b, member 1)
- Prl8a6 (prolactin family 8, subfamily a, member 6)
- Prl8a8 (prolactin family 8, subfamily a, member 81)
- Afp (alpha fetoprotein)
- Prl7a1 (prolactin family 7, subfamily a, member 1)
- Prl2c1 (Prolactin family 2, subfamily c, member 1)
- Prl4a1 (prolactin family 4, subfamily a, member 1)
- Gc (vitamin D binding protein)
- Prl7d1 (prolactin family 7, subfamily d, member 1)
- Prl2c5 (prolactin family 2, subfamily c, member 5)
- Prl6a1 (prolactin family 6, subfamily a, member 1)
- Albfm1 (albumin superfamily member 1)
- Alb (albumin)
- Prl7b1 (prolactin family 7, subfamily b, member 1)
- Prl2b1 (prolactin family 2, subfamily b, member 1)
- Prl3d1 (prolactin family 3, subfamily d, member 1)
- Gh (growth hormone)
- Prl7a2 (prolactin family 7, subfamily a, member 2)
- Prl8a9 (prolactin family8, subfamily a, member 9)
- Prl5a1 (prolactin family 5, subfamily a, member 1)
- Prl2c2 (prolactin family 2, subfamily c, member 2)
- Afm (afamin)
- Prl3c1 (prolactin family 3, subfamily c, member 1)
- Prl2a1 (prolactin family 2, subfamily a, member 1)
- Prl2c3 (prolactin family 2, subfamily c, member 3)
- Prl3d2 (prolactin family 3, subfamily d, member 2)
- Prl (prolactin)

Genes annotated directly: involved in, ISO; IEA (4):
- F7 (coagulation factor VII)
- Ntrk1 (neurotrophic tyrosine kinase, receptor, type 1)
- Sod1 (superoxide dismutase 1, soluble)
- Sod2 (superoxide dismutase 2, mitochondrial)

Genes annotated directly: involved in, ISO (4):
- Capn10 (calpain 10)
- Akt1 (Akt serine/threonine kinase 1)
- Insr (insulin receptor)
- Gria1 (glutamate receptor, ionotropic, AMPA1 (alpha 1))
